Organism: Mus musculus
Source: Alliance of Genome Resources disease annotations
Evidence codes: IEA electronic annotation

Associated genes (1):
- Fbxw7 (F-box and WD-40 domain protein 7): implicated via orthology, IEA based on FBXW7 (Hsa), ago (Dme)

Disease: developmental delay, hypotonia, and impaired language
An autosomal dominant intellectual developmental disorder characterized by variably impaired intellectual development usually with hypotonia, mild motor delay, and language difficulties that has material basis in heterozygous mutation in the FBXW7 gene on chromosome 4q31.
Identifier: DOID:0070420
Synonyms: DEDHIL; FBXW7-RELATED CONDITION
Parent terms: is a autosomal dominant intellectual developmental disorder; is a Language Development Disorders; is a Muscle Hypotonia; is a Developmental Disabilities
